PMC2909548__F3
Homo sapiens, Harmonizome dataset PFOCR Pathway Figure Associations 2023

Protein-protein interaction comprising the transforming growth factor B signaling pathway (Pathway Figure Optical Character Recognition, )

Study: PMC2909548
Link: https://pfocr.wikipathways.org/figures/PMC2909548__F3.html
Set type: pathway

Genes (22):
CHUK, RIPK2, CUL5, EFNA1, RHPN2, PFN1, RAC2, TOB1, STK35, RRAS2, RAB33B, COL5A2, DUSP6, UBB, JUN, PLEK, LGALS3, TGFBR1, RAB34, MKNK2, FBXO3, RGS3
